uterine cervix (part 1 of 3)
Sus scrofa, TISSUES (Jensen lab), experiments channel; confidence from 1 to 5

A constricted portion of an organ or part; especially: the narrow outer end of the uterus.

Identifier: BTO:0001421
Parent terms: part of uterus
Aspect: BrendaTissueOBO

Genes annotated directly: confidence 0, Array (3392):
A0A286ZW56_PIG, A0A287AP59_PIG, A0A287AW63_PIG, A0A287B4H3_PIG, A0A287B6P1_PIG, A0A287B8J8_PIG, A0A287BGX5_PIG, A0A287BKK9_PIG, A0A5G2QG23_PIG, A0A5G2QGQ9_PIG, A0A5G2QIM0_PIG, A0A5G2QK97_PIG, A0A5G2QKY7_PIG, A0A5G2QZ01_PIG, A0A5G2QZE0_PIG, A0A5G2R0J5_PIG, A0A5G2R0P8_PIG, A0A5G2R693_PIG, A0A5G2R6Z1_PIG, A0A5G2RBJ3_PIG, A0A5G2RFA1_PIG, A0A5G2RGZ8_PIG, A0A5G2RHI4_PIG, A1BG, AAAS,
AACS, AARD, AARS2, AASS, ABAT, ABCA1, ABCA3, ABCA7, ABCB6, ABCB9, ABCC3, ABCD1, ABCF2, ABCG5, ABCG8, ABHD1, ABHD10, ABHD11, ABHD17C, ABHD6, ABL2, ABTB1, ACAD10, ACAD11, ACAD9,
ACADL, ACADM, ACAT1, ACBD6, ACE2, ACER2, ACOT13, ACOT6, ACOT7, ACOT8, ACOX2, ACOX3, ACSS2, ACTA1, ACTR5, ACTR6, ACVRL1, ACYP1, ADA, ADAM11, ADAM15, ADAM28, ADAM8, ADAMTS19, ADAMTS20,
ADAMTS3, ADAMTS4, ADAMTS8, ADAMTSL4, ADAP1, ADAP2, ADARB1, ADAT1, ADAT2, ADCK1, ADCK2, ADCY1, ADCY2, ADGRB3, ADGRF5, ADGRG5, ADGRG6, ADHFE1, ADI1, ADORA1, ADORA2A, ADORA3, ADPRH, ADPRM, ADPRS,
ADRA1B, ADRB1, ADSS2, AEN, AFG1L, AFG2B, AGAP3, AGBL5, AGTPBP1, AGTRAP, AHSG, AIMP2, AK1, AK5, AK8, AKAP5, AKAP7, AKAP9, AKIRIN2, AKT2, ALDH16A1, ALDH1A1, ALDH1A2, ALDH1L1, ALDH5A1,
ALDOC, ALG12, ALG14, ALG2, ALG5, ALKBH2, ALKBH4, ALKBH8, ALOX15B, ALOX5, ALOX5AP, AMBP, AMDHD1, AMELX, AMIGO2, AMIGO3, AMOTL2, ANAPC11, ANGEL2, ANGPTL1, ANGPTL7, ANK1, ANKRD11, ANKRD13B, ANKRD29,
ANKRD42, ANKRD6, ANKRD60, ANKS1A, ANKS3, ANKS6, ANKZF1, ANO9, ANP32E, ANXA8, ANXA9, AOC1, AP1AR, AP1S1, AP2S1, AP3M2, AP4B1, AP4S1, AP5M1, APBB1, APEX2, APLF, APOBEC3B, APOBEC4, APOE,
APOOL, APTX, AQP5, ARAP2, ARF3, ARHGAP11A, ARHGAP23, ARHGAP28, ARHGAP36, ARHGAP45, ARHGDIB, ARHGEF1, ARHGEF11, ARHGEF15, ARHGEF16, ARHGEF19, ARHGEF28, ARHGEF38, ARHGEF39, ARHGEF40, ARHGEF5, ARHGEF7, ARID3B, ARID4A, ARID5A,
ARK2C, ARL4A, ARL6, ARL6IP4, ARMC7, ARPC3, ARRDC3, ARSB, ARSJ, ART1, ART4, AS3MT, ASAH2, ASAP1, ASB15, ASB2, ASB8, ASCL4, ASF1A, ASNS, ASPHD2, ASPM, ASTN1, ASXL3, ATF5,
ATG14, ATG2A, ATG4C, ATG9B, ATL1, ATOH8, ATOSB, ATP10A, ATP10B, ATP13A4, ATP1B2, ATP4B, ATP5ME, ATP5MG, ATP5MK, ATP6V1C1, ATP6V1F, ATP6V1H, ATR, ATXN2L, ATXN7L2, AVPI1, AZIN2, B3GALNT1, B3GALT2,
B3GNT5, B4GALNT2, B4GALT2, B9D2, BACH2, BAG1, BAG4, BAMBI, BANK1, BAP1, BAX, BBS10, BBS12, BCAM, BCAP29, BCAS4, BCCIP, BCDIN3D, BCKDHB, BCL11A, BCL11B, BCL6, BCL6B, BCL7A, BCL7B,
BCORL1, BEND6, BET1, BFSP1, BHLHA9, BHLHE41, BICD1, BICD2, BICDL1, BID, BIN3, BIVM, BLOC1S1, BLOC1S5, BLTP2, BLTP3B, BLVRA, BMI1, BMP3, BMP6, BMPER, BOK, BOLA1, BOLA3, BORCS5,
BPIFA1, BPIFB2, BRAT1, BRINP2, BRMS1L, BRPF3, BSPRY, BTBD17, BTBD19, BTBD8, BUD23, C11orf1, C11orf54, C11orf80, C12H17orf75, C12orf10, C12orf49, C12orf56, C12orf65, C12orf66, C14H8orf74, C14orf119, C15H2orf69, C15orf39, C16orf58,
C17H20orf96, C17orf80, C19orf12, C19orf54, C1D, C1GALT1, C1GALT1C1, C1H15orf61, C1orf115, C1orf131, C1orf53, C1QL3, C1RL, C2, C2CD2, C2CD3, C2orf49, C2orf72, C2orf73, C3, C3H2orf42, C3orf18, C3orf67, C4H8orf33, C4orf19,
C4orf46, C5orf15, C5orf30, C5orf34, C6H19orf33, C6H1orf174, C6orf52, C6orf62, C7orf50, C8orf34, C9orf116, C9orf131, C9orf135, C9orf152, CA10, CA13, CA5B, CACNA1E, CACNA1G, CACNA1I, CACNB3, CACNG6, CACNG7, CADM2, CADM3,
CADM4, CALHM2, CALY, CAMK1, CAMK1D, CAMK1G, CAMK2N1, CAMKK1, CAMTA2, CAND2, CAPG, CAPN3, CAPS2, CARD10, CARD19, CARS2, CASP10, CASP9, CASR, CASS4, CATSPER2, CAV2, CBFA2T3, CBLN2, CBX1,
CBX2, CBX8, CC2D1B, CC2D2B, CCAR2, CCBE1, CCDC102A, CCDC107, CCDC12, CCDC120, CCDC125, CCDC126, CCDC137, CCDC146, CCDC15, CCDC17, CCDC185, CCDC191, CCDC22, CCDC24, CCDC28A, CCDC30, CCDC33, CCDC59, CCDC61,
CCDC66, CCDC69, CCDC74B, CCDC9, CCDC92, CCL17, CCL19, CCL21, CCL24, CCL28, CCL4, CCM2, CCN4, CCNE1, CCNE2, CCNJ, CCNQ, CCRL2, CCSAP, CCT8L2, CD22, CD247, CD248, CD300LG, CD36,
CD37, CD38, CD3G, CD40, CD40LG, CD44, CD53, CD68, CD69, CD72, CD84, CD8A, CD93, CDA, CDC123, CDC14A, CDC20B, CDC25A, CDC34, CDC37L1, CDC40, CDC6, CDCA2, CDCA4, CDH16,
CDH2, CDH22, CDH24, CDH7, CDHR3, CDK1, CDK11, CDK15, CDK2, CDK3, CDKL1, CDKL2, CDKN3, CDPF1, CDR2L, CEACAM16, CEBPA, CECR2, CELA2, CELF1, CELSR3, CENPE, CENPP, CENPQ, CENPT,
CEP104, CEP126, CEP128, CEP131, CEP135, CEP170B, CEP20, CEP290, CEP57, CEP76, CEP78, CEP85L, CERS6, CFAP157, CFAP20, CFAP299, CFAP300, CFAP52, CFAP58, CFAP65, CFAP96, CFL2, CFP, CFTR, CGNL1,
CGRRF1, CHAD, CHAF1B, CHCHD4, CHCHD5, CHD1, CHD5, CHD7, CHDH, CHFR, CHI3L1, CHMP1A, CHMP6, CHN1, CHPF, CHRAC1, CHRD, CHRDL2, CHRNB1, CHST12, CHST15, CHST9, CIBAR1, CIDEB, CIITA,
CISD3, CISH, CITED4, CLASRP, CLC, CLCF1, CLCN5, CLDN17, CLDN23, CLDN7, CLEC11A, CLEC19A, CLEC1A, CLEC2B, CLEC2D, CLEC3B, CLEC7A, CLIC2, CLIC5, CLIP2, CLK3, CLN5, CLSPN, CLSTN3, CLTRN,
CLYBL, CMKLR1, CMPK2, CMSS1, CMTM5, CMTM7, CMTR2, CNGA2, CNIH3, CNKSR2, CNNM4, CNOT10, CNOT6, CNP, CNPY3, CNR1, CNST, CNTFR, CNTN3, CNTN6, CNTNAP1, CNTNAP5, CNTROB, COL13A1, COL16A1,
COL27A1, COL4A4, COL8A1, COL8A2, COLEC10, COLGALT2, COMMD2, COMMD3, COMMD8, COMTD1, COP1, COPS9, COQ8A, CORO1A, CORO2A, COX17, CP, CPLANE2, CPN1, CPNE5, CPNE8, CPOX, CPSF2, CPT2, CRACR2A,
CRB2, CREB3L4, CRELD2, CRLS1, CRNN, CRPPA, CRTAC1, CRTAP, CRTC3, CRY1, CRYBB3, CRYBG1, CRYGN, CRYZ, CSF2, CSF3R, CSK, CSKMT, CSMD1, CSNK1G2, CSRNP1, CSTF2, CTCFL, CTDP1, CTF1,
CTNNA2, CTNNBIP1, CTNND2, CTPS1, CTRB2, CTRL, CTSS, CTTNBP2, CUEDC1, CUL4B, CUL5, CUTC, CWC15, CWH43, CX3CR1, CXCL11, CXCR4, CXXC5, CYB5D2, CYB5R1, CYB5R3, CYBC1, CYP21A1, CYP2B6B, CYP2J34,
CYP2U1, CYP2W1, CYP39A1, CYP4B1, CYRIA, CYSRT1, DAB1, DALRD3, DAP3, DARS2, DAXX, DBH, DBNDD1, DBNL, DBP, DCAF10, DCAF11, DCAF13, DCBLD1, DCBLD2, DCDC2, DCLK2, DCLRE1A, DCLRE1B, DCPH1,
DCPS, DCTN3, DDIT4L, DDRGK1, DDX23, DDX31, DDX4, DDX51, DDX52, DDX55, DDX56, DEFB1, DEGS2, DENND2A, DENND2B, DENND2C, DENND4B, DEUP1, DFFB, DGAT1, DGKE, DHCR7, DHRS1, DHX29, DHX30,
DHX34, DHX36, DHX40, DHX58, DHX8, DIP2B, DIPK2B, DIS3, DIS3L, DIS3L2, DISP2, DISP3, DLEU7, DLGAP1, DLGAP2, DLGAP5, DLL1, DMAP1, DMRTA2, DMRTB1, DMTN, DMXL1, DNA2, DNAAF5, DNAH12,
DNAJB14, DNAJB3, DNAJC12, DNAJC16, DNAJC17, DNAJC18, DNAJC2, DNAJC21, DNAJC9, DNAL1, DNASE1, DNHD1, DNM1, DNPEP, DNTTIP1, DOCK11, DOCK4, DOCK5, DOK1, DOK5, DOLK, DOLPP1, DOP1B, DPF1, DPF3,
DPH1, DPH6, DPM2, DPP10, DPP3, DPY19L4, DRC2, DRD2, DSE, DSG1, DSPP, DTX1, DTX3, DTX3L, DUOX1, DUOX2, DUS1L, DUSP10, DUSP13B, DUSP15, DUSP19, DUSP2, DUSP28, DUSP3, DUSP5,
DYM, DYNC1I1, DYNC1LI1, DYNC2I1, DYNC2I2, DYRK1B, DYSF, DZIP3, E2F1, E2F3, E2F6, E2F7, E4F1, EARS2, EBF4, ECHDC3, EDA, EDAR, EDARADD, EDEM2, EED, EEF1E1, EEF2K, EEF2KMT, EEIG2,
EFCAB12, EFCAB6, EFHC1, EFHD1, EFNA4, EFNA5, EFNB3, EFS, EGFL7, EGFLAM, EGLN2, EIF1B, EIF2AK1, EIF2AK3, EIF3M, EIPR1, ELAC1, ELAPOR1, ELAPOR2, ELF3, ELF4, ELL2, ELMOD1, ELMOD3, ELP5,
EMC9, EME1, EMILIN1, EMILIN3, EML2, EML3, ENGASE, ENHO, ENOSF1, ENOX2, ENPP5, ENTR1, ENTREP1, ENTREP2, ENTREP3, EPB41L3, EPDR1, EPG5, EPHA2, EPHA8, ERBB2, ERBB3, ERCC4, ERCC6, ERI2,
ERICH1, ERICH3, ERMAP, ERMARD, ERN1, ERO1B, ERP27, ESPNL, ESRRG, ETNPPL, ETV3, EVC, EVI5, EVI5L, EVL, EXD3, EXO1, EXOC6, EXOG, EXOSC1, EXOSC3, EXPH5, EXTL2, EZH1, F10,
F12, F1RF63_PIG, F1RI37_PIG, F1RN91_PIG, F1RWE6_PIG, F1RXJ3_PIG, F1RYH2_PIG, F1S7L1_PIG, F1S975_PIG, F1SF13_PIG, F1ST22_PIG, F2RL2, F5, FA2H, FAAH, FAM110B, FAM117A, FAM131C, FAM133B, FAM149A, FAM149B1, FAM170B, FAM171A2, FAM177B, FAM178B,
FAM193A, FAM20C, FAM216B, FAM217B, FAM221B, FAM234A, FAM3A, FAM3B, FAM53C, FAM76B, FAM78A, FAM78B, FAM89A, FANCD2, FANCG, FANCI, FARP2, FAS, FASTK, FASTKD3, FAXDC2, FBLIM1, FBLN2, FBLN7, FBP1,
FBXL18, FBXL6, FBXO22, FBXO25, FBXO39, FBXO4, FBXO40, FBXO7, FBXW10B, FBXW8, FCGBP, FCN1, FCRLA, FCSK, FDXACB1, FDXR, FEM1C, FERMT1, FES, FFAR4, FGD5, FGF10, FGF12, FGF23, FGF8,
FGF9, FGG, FGGY, FGR, FHDC1, FHIP2B, FIBIN, FIGLA, FILIP1, FJX1, FKBP1B, FKBP3, FKBP5, FKBP7, FLOT2, FLT3, FLVCR1, FLYWCH1, FMN2, FMO5, FN3KRP, FNDC4, FNTB, FOS, FOXA2,
FOXA3, FOXB1, FOXD4, FOXE3, FOXF2, FOXI1, FOXI2, FOXL1, FOXM1, FOXP2, FOXQ1, FOXRED2, FRG1, FRMD1, FRMD3, FRMD8, FRMPD2, FSCN2, FSD1L, FST, FTH1, FTSJ1, FTSJ3, FUOM, FUT1,
FUT9, FXYD2, FXYD3, FXYD5, FZD10, FZD6, GAA, GABPB1, GABPB2, GABRA3, GADD45G, GAL3ST4, GALE, GALNT16, GALNT18, GALNT3, GALNT5, GALNT9, GALP, GAN, GANC, GAR1, GAREM1, GAREM2, GARIN5A,
GASK1A, GASK1B, GATA5, GATA6, GATM, GBE1, GC, GCA, GCC1, GCC2, GCKR, GCLC, GCNT1, GDAP1L1, GDF10, GDF9, GDPD5, GEM, GEMIN2, GEN1, GFAP, GFER, GFM1, GFRA4, GGH,
GGNBP2, GGPS1, GGT5, GGTA1, GIMAP6, GINS2, GK, GLA, GLDC, GLE1, GLI1, GLI4, GLMP, GLRX3, GMPR, GMPS, GNB1L, GNB3, GNG14, GNL1, GNPAT, GNPDA2, GNRHR2, GOLGA2, GOLGB1,
GON7, GOT1, GP2, GPA33, GPAT3, GPATCH1, GPATCH4, GPC4, GPD1, GPD1L, GPD2, GPN1, GPR108, GPR137B, GPR155, GPR176, GPR183, GPR19, GPR39, GPR52, GPR63, GPR68, GPR83, GPRASP2, GPRC5B,
GPRIN1, GPSM3, GPT, GPX2, GRAMD1B, GRAMD2A, GRAMD4, GRAP2, GRB10, GRB14, GREB1L, GRHL2, GRHPR, GRIA1, GRIA4, GRID2, GRIK3, GRIN2A, GRIN2C, GRIN3A, GRIP1, GRK4, GRK7, GRP, GRPR,
GSE1, GSKIP, GSPT2, GSS, GSTO1, GSTZ1, GTF2H2C, GTF2H3, GTF3A, GTF3C1, GUCY2D, GUF1, GUSB, GXYLT2, GZMB, GZMM, H2AC1, HACL1, HAMP, HAS2, HAT1, HAUS5, HAUS7, HAVCR1, HCLS1,
HCRT, HCST, HDAC11, HDAC8, HDC, HDDC2, HEATR6, HEBP2, HECA, HECTD4, HELQ, HENMT1, HEPACAM2, HEPHL1, HERC6, HES6, HEXIM2, HEY1, HEY2, HFM1, HHIPL1, HIBCH, HIGD1A, HINT3, HIPK3,
HIRIP3, HIVEP1, HJURP, HK3, HLF, HMCES, HMGA2, HMGB2, HMGB3, HMGCL, HMGN3, HMGXB3, HMOX1, HMOX2, HMX1, HMX2, HMX3, HNF1A, HNMT, HOXA11, HOXA13, HOXA3, HOXA4, HOXA5, HOXA7,
HOXB2, HOXB4, HOXB5, HOXB6, HOXB7, HOXB8, HOXB9, HOXC13, HOXD3, HOXD4, HOXD8, HOXD9, HP, HPGD, HPS4, HRH1, HS3ST3A1, HS3ST5, HS6ST3, HSD11B1, HSD17B1, HSD3B1, HSF1, HSPA12B, HSPA14,
HSPBAP1, HSPBP1, HTT, HYAL2, HYAL3, HYKK, HYPK, I3LA07_PIG, I3LFU3_PIG, I3LN83_PIG, I3LND9_PIG, I3LQ36_PIG, ICA1, IFFO1, IFFO2, IFIT2, IFNA1, IFNAR2, IFRD2, IFT140, IFT27, IFT38, IFT54, IFT56, IFT74,
IGDCC4, IGF2BP1, IGF2BP3, IGFBP6, IGSF1, IGSF10, IGSF11, IGSF8, IGSF9B, IHH, IKBKE, IL11RA, IL12A, IL17RC, IL18BP, IL18R1, IL1A, IL1RAPL2, IL22RA1, IL25, IL2RG, IL4R, ILF3, ILKAP, IMMP2L,
IMP3, IMPA1, INF2, ING1, INHBA, INKA2, INPP4B, INPP5D, INPP5K, INS, INSC, INSYN2A, INTS10, INTS11, INTS13, INTS5, IPO4, IQCC, IQSEC3, IQUB, IRAK1BP1, IRAK2, IRF1, IRF2BP1, IRGQ,
IRS4, ISCA2, ISG20L2, ISM1, ISM2, ISOC2, ISX, ITFG2, ITGA11, ITGA2B, ITGB1BP2, ITGB3, ITGB4, ITGB5, ITGBL1, ITIH2, ITIH4, ITPKC, IVL, IYD, IZUMO1, IZUMO2, JADE1, JAK2, JAM2,
JMJD6, K7GRN6_PIG, KATNB1, KBTBD3, KCNA3, KCNB1, KCNC3, KCNC4, KCND3, KCNG2, KCNG4, KCNH2, KCNIP1, KCNJ11, KCNJ2, KCNJ3, KCNK12, KCNK17, KCNQ5, KCNT2, KCNU1, KCP, KCTD11, KCTD17, KCTD6,
KCTD7, KDM3A, KDM4C, KDM6B, KDM7A, KDM8, KHDRBS3, KIAA0513, KIAA0586, KIAA0754, KIAA1143, KIAA1328, KIAA1958, KIAA2012, KIF14, KIF17, KIF18B, KIF1C, KIF20B, KIF21A, KIF22, KIF26B, KIF27, KIF2C, KIF3B,
KIF3C, KIF4A, KIF5A, KIFC1, KIFC3, KIRREL3, KLC4, KLF9, KLHDC4, KLHDC7A, KLHDC7B, KLHDC8A, KLHDC9, KLHL1, KLHL12, KLHL13, KLHL21, KLHL23, KLHL29, KLHL32, KLHL35, KLHL5, KLHL8, KMT2B, KMT5A,
KMT5B, KNDC1, KPNA5, KPTN, KRIT1, KRT10, KRT15, KRT25, KRT75, KSR1, KY, KYNU, L2HGDH, L3MBTL2, L3MBTL3, LACC1, LACTB2, LAMA3, LAMC2, LAMTOR2, LANCL1, LAPTM5, LARP6, LARS2, LBP,
LCK, LCMT2, LDHD, LDLRAD1, LDLRAD2, LDLRAD3, LEMD2, LEPROTL1, LETM1, LETM2, LGALS7, LGI1, LGI4, LHB-2, LHFPL7, LHX2, LHX6, LIF, LIG1, LIG4, LIMK1, LIN37, LIN52, LIN7B, LINGO1,
LINS1, LITAF, LLPH, LMBR1L, LMBRD1, LMLN, LMTK1, LMTK2, LMX1A, LNPEP, LNPK, LNX1, LNX2, LOC100124654, LOC100152206, LOC100152566, LOC100152710, LOC100152878, LOC100152940, LOC100153093, LOC100153094, LOC100153240, LOC100153340, LOC100153366, LOC100153719,
LOC100153925, LOC100154042, LOC100154182, LOC100154757, LOC100154979, LOC100156611, LOC100156664, LOC100156766, LOC100157785, LOC100157955, LOC100157987, LOC100158011, LOC100158167, LOC100512174, LOC100512181, LOC100512210, LOC100512873, LOC100512926, LOC100513517, LOC100513863, LOC100513868, LOC100513889, LOC100514860, LOC100515551, LOC100515837,
LOC100516084, LOC100516631, LOC100516891, LOC100517129, LOC100517649, LOC100518301, LOC100518330, LOC100519177, LOC100519473, LOC100520042, LOC100520117, LOC100520992, LOC100521877, LOC100522130, LOC100522401, LOC100522569, LOC100523624, LOC100524016, LOC100524388, LOC100524508, LOC100524737, LOC100524855, LOC100524873, LOC100525318, LOC100620339,
LOC100621521, LOC100622082, LOC100622424, LOC100623255, LOC100623999, LOC100624131, LOC100624136, LOC100624226, LOC100625662, LOC100626147, LOC100627167, LOC100736569, LOC100737060, LOC100737912, LOC100738739, LOC100739490, LOC100739499, LOC102158088, LOC102164650, LOC106504191, LOC110255172, LOC110255217, LOC110255360, LOC110258087, LOC110258323,
LOC110258642, LOC110258722, LOC110259001, LOC110259265, LOC396787, LOC641352, LONRF1, LONRF2, LONRF3, LOXL1, LOXL2, LOXL3, LOXL4, LPAR3, LPCAT1, LPCAT2, LRFN3, LRFN5, LRIF1, LRP11, LRP2BP, LRP3, LRP8, LRRC18, LRRC24,
LRRC32, LRRC3B, LRRC3C, LRRC45, LRRC46, LRRC49, LRRC73, LRRC8B, LRRCC1, LRRFIP2, LRRIQ1, LRRN2, LRRN3, LRRTM3, LRSAM1, LRTM2, LSM11, LSR, LTBR, LTV1, LY75, LYAR, LYN, LYPD1, LYPLA2,
LYRM1, LYSMD4, LYVE1, MACC1, MAD2L2, MAFF, MAFK, MAGEB18, MAGEF1, MAGEL2, MAGI1, MAGI2, MAGOHB, MAIP1, MAL, MAN1C1, MAN2C1, MANBA, MANSC4, MAP1A, MAP1LC3A, MAP2K5, MAP3K13, MAP3K14, MAP3K6,
MAP3K8, MAP6, MAP9, MAPDA, MAPK4, MAPK8IP3, MARK4, MARVELD2, MAST2, MAT2B, MATCAP2, MAU2, MBD1, MBP, MC3R, MCM10, MCM9, MCRIP2, MCRS1, MCTP2, MDFI, MDGA1, ME2, ME3, MED10,
MED15, MED25, MED8, MEDAG, MEGF11, MEGF8, MEIS3, MELK, MEOX1, MEOX2, MEPCE, MERTK, MESP1, MESP2, METAP1D, METTL13, METTL21A, METTL22, METTL25B, METTL2A, MFAP2, MFAP5, MFSD8, MGAT2, MGAT3,
MGAT4A, MGAT4C, MGAT4D, MGAT5B, MGST3, MIB2, MICAL1, MICALL1, MICALL2, MICU3, MID1IP1, MID2, MIER1, MIGA2, MINDY3, MINDY4, MIPEP, MIR100, MIR105-2, MIR107, MIR124A-2, MIR1285, MIR146B, MIR181B-2, MIR187,
MIR196A-2, MIR205, MIR214, MIR218-1, MIR23B, MIR30D, MIR323, MIR324, MIR342, MIR34A, MIR362, MIR411, MIR484, MIR504, MIR505, MIR652, MIR9-1, MIR95, MIR99B, MIRLET7A-1, MIRLET7I, MKRN2, MKS1, MLH3, MLKL,
MLST8, MLX, MMAB, MMD, MMGT1, MMP11, MMP24, MMP7, MN1, MNDA, MNMIP1, MNX1, MOB3C, MOB4, MON1B, MORC3, MORN2, MPC2, MPHOSPH8, MPI, MPLKIP, MPP7, MPZL2, MPZL3, MR1,
MRC1, MREG, MRM1, MRM3, MROH6, MRPL12, MRPL2, MRPL22, MRPL28, MRPL35, MRPL43, MRPL46, MRPS11, MRPS18A, MRPS18B, MRPS25, MRPS27, MRPS30, MRPS31, MRPS7, MRS2, MRTFA, MRTO4, MS4A12, MSANTD3-TMEFF1,
MSH5, MSI1, MSRB1, MSRB2, MT1A, MTCL1, MTCP1, MTERF1, MTERF2, MTERF3, MTFMT, MTFP1, MTFR2, MTG1, MTM1, MTMR10, MTMR11, MTMR14, MTMR4, MTMR9, MTOR, MTRR, MTX1, MVK, MVP,
MX2, MYB, MYCL, MYCT1, MYH14, MYL1, MYLIP, MYO18B, MYO1G, MYO5B, MYO6, MYOM1, MYPOP, MYRIP, MYT1L, N4BP3, NAA16, NAA30, NAA38, NADSYN1, NAGA, NAGLU, NAGPA, NALF2, NANOS1,
NAPB, NBAS, NCAPG, NCAPH2, NCF1, NCKAP1L, NCKAP5, NCKAP5L, NDC1, NDC80, NDE1, NDOR1, NDP, NDRG2, NDUFA1, NDUFA10, NDUFA3, NDUFA5, NDUFA6, NDUFA8, NDUFAF2, NDUFAF3, NDUFAF5, NDUFAF6, NDUFAF7,
NDUFB1, NDUFB11, NDUFB4, NDUFB5, NDUFB6, NDUFS5, NDUFS7, NECTIN2, NEDD4, NEDD9, NEFM, NEIL1, NEIL3, NEK10, NEK2, NEK3, NEK5, NEK6, NEK8, NELFA, NELFB, NELL2, NEMP2, NENF, NEU1,
NEURL1B, NEURL4, NFATC2, NFATC2IP, NFKBIA, NFKBIE, NFRKB, NFYA, NGB, NGDN, NHLH2, NHSL3, NICOL1, NIM1K, NIP7, NIPAL3, NKAIN1, NKAP, NKG7, NKIRAS2, NKX2-1, NKX2-4, NKX2-5, NKX2-8, NKX3-1,
NKX6-1, NLE1, NLGN1, NLRP7, NME2, NME3, NMI, NMRAL1, NMT2, NMUR1, NOAZFP, NOB1, NOC4L, NOL10, NOL8, NOP14, NOP2, NOPCHAP1, NOS2, NOX4, NPAS3, NPAT, NPC1, NPFF, NPHP1,
NPHP3, NPL, NPLOC4, NPM1, NPM3, NPRL3, NPSR1, NPTX1, NPTXR, NPW, NPY1R, NQO1, NR1D1, NR1H2, NR1I2, NR2C2AP, NR3C1, NR4A1, NR5A1, NR5A2, NRAP, NRARP, NRDE2, NRG3, NRG4,
NRIP2, NRIP3, NRROS, NSMAF, NSMCE4A, NSRP1, NSUN3, NSUN4, NSUN5, NSUN7, NT5C, NT5DC3, NT5E, NT5M, NTF3, NTM, NTMT1, NTN5, NTPCR, NUB1, NUBP2, NUBPL, NUDCD3, NUDT1, NUDT13,
NUDT16, NUDT17, NUDT19, NUDT5, NUF2, NUFIP1, NUP107, NUP35, NUP42, NUP93, NXT1, OAS1, OASL, OAT, OAZ2, OBP2B, OCIAD2, ODAD2, ODAD4, ODF2L, OGFOD3, OGG1, OLFM3, OLFML1, OLFML2B,
OLIG1, OMA1, OMD, ONECUT2, OPA1, OPRK1, OR4K2, OR51E2, OR6V1, ORAI1, ORAI2, ORC1, ORC6, OSBP2, OSBPL6, OSCAR, OSGEP, OSGEPL1, OSGIN2, OSTF1, OTOS, OTUB2, OTUD6B, OTULIN, OXNAD1,
P2RX2, P2RX5, P2RX6, P3H2, P3H3, P3H4, P4HA3, P4HTM, PAAF1, PABPN1L, PACC1, PACSIN1, PAEP, PAG1, PAK1IP1, PAK3, PAK6, PALB2, PALM2AKAP2, PALMD, PALS1, PANX1, PAQR3, PAQR4, PAQR5,
PAQR6, PAQR9, PARD6B, PARD6G, PARP12, PARS2, PARVB, PARVG, PBDC1, PBX3, PCDH1, PCGF1, PCGF3, PCGF5, PCGF6, PCID2, PCK2, PCMT1, PCNP, PCSK4, PCSK6, PCSK9, PCYOX1L, PCYT1B, PDCD7,
PDE12, PDE1B, PDE1C, PDE4B, PDE7B, PDGFA, PDIA2, PDK2, PDP2, PDRG1, PDSS1, PDYN, PDZD11, PEAR1, PEBP4, PELP1, PENK, PER1, PERM1, PEX13, PEX14, PEX2, PEX6, PFDN4, PFDN6,
PFKFB1, PFKFB4, PGAM2, PGAM5, PGAP3, PGLYRP1, PGLYRP4, PGM3, PHETA1, PHF1, PHF10, PHF13, PHF14, PHF21B, PHF23, PHKB, PHKG2, PHLDB2, PHLPP2, PHTF1, PHYHD1, PHYHIP, PHYKPL, PI16, PIAS4,
PIBF1, PICK1, PIEZO2, PIF1, PIGH, PIGQ, PIGV, PIGZ, PIK3IP1, PIKFYVE, PILRA, PIM1, PIN1, PIP4K2C, PITRM1, PITX2, PITX3, PKD1, PKDCC, PKHD1, PKLR, PKN3, PKNOX2, PKP1, PKP2,
PLA1A, PLA2G1B, PLA2G6, PLA2R1, PLAA, PLAAT3, PLAC8, PLAG1, PLAU, PLCD3, PLCH2, PLCL1, PLEK2, PLEKHA2, PLEKHG3, PLEKHG5, PLEKHM3, PLIN1, PLIN3, PLK3, PLP1, PLPP6, PLPP7, PLPPR1, PLPPR4,
PLPPR5, PLSCR3, PM20D1, PMEPA1, PML, PMM1, PMS1, PMS2, PNCK, PNKP, PNO1, PNOC, PNPLA2, PNPLA4, PNPLA8, POFUT1, POLB, POLD1, POLE3, POLG, POLI, POLL, POLR1A, POLR1B, POLR1E,
POLR2J, POLR3B, POLR3C, POLR3E, POLR3F, POLR3GL, POMT1, POP1, POP4, POP5, POU2AF1, POU6F2, PPARA, PPEF1, PPFIBP2, PPID, PPIP5K1, PPL, PPM1M, PPOX, PPP1R10, PPP1R13L, PPP1R14A, PPP1R16B, PPP1R1A,
PPP1R21, PPP1R26, PPP1R35, PPP1R36, PPP1R3B, PPP1R3D, PPP1R9B, PPP2R3A, PPP2R5A, PPP2R5B, PPP2R5D, PPP3R1, PPP5C, PPP6R2, PPRC1, PPTC7, PRDM10, PRDM12, PRDM15, PRDM5, PRDM6, PREX2, PRF1, PRICKLE3, PRIM1,
PRKAA2, PRKAG3, PRKAR1B, PRKCG, PRKCQ, PRKCZ, PRKD2, PRKDC, PRKN, PRMT7, PRMT9, PRND, PROCR, PROX1, PRPF31, PRPF40B, PRPH, PRPS2, PRPSAP1, PRPSAP2, PRR15, PRR19, PRRC2B, PRRG2, PRRT2,
PRSS16, PRSS55, PRSS56, PSD, PSD3, PSEN2, PSMA2, PSMA5, PSMB9, PSMC2, PSMC6, PSMD14, PSMD6, PSMG4, PSRC1, PTCD2, PTCD3, PTCRA, PTGES3, PTGFR, PTGR2, PTH1R, PTH2, PTPA, PTPN23,
PTPN7, PTPRC, PTPRE, PTPRJ, PTPRU, PTPRZ1, PTTG1, PUS7L, PUSL1, PWP2, PWWP3A, PXDC1, PXYLP1, PYCR2, PYROXD2, QPCT, QPCTL, QRFP, QRFPR, QRSL1, QSOX1, R3HCC1L, RAB11FIP1, RAB11FIP4, RAB11FIP5,
RAB25, RAB26, RAB29, RAB3B, RAB3IP, RAB4B, RABGAP1L, RABGGTA, RABL6, RAC2, RAD17, RAD51, RAD51B, RAD51C, RAD52, RAD54L2, RADIL, RAF1, RALGPS1, RANBP6, RANGRF, RAP1GAP, RAP1GDS1, RAPGEF4, RAPGEFL1,
RASA2, RASA3, RASEF, RASGEF1A, RASGRP3, RASL11B, RASSF1, RASSF10, RASSF4, RBFOX1, RBM12B, RBM14, RBM15B, RBM19, RBM23, RBM27, RBM41, RBM42, RBM4B, RBP1, RCAN2, RCAN3, RCC1L, RCCD1, RCHY1,
RCL1, RDH14, RDH5, REC8, RECQL, RECQL5, REEP6, REL, RELL1, RELN, RENBP, REV1, REXO1, RFFL, RFLNB, RFX5, RFXANK, RGP1, RGR, RGS1, RGS12, RGS16, RGS17, RGS4, RGS6,
RHBDD3, RHBDF1, RHBDF2, RHBDL1, RHOD, RHOH, RIBC2, RILPL2, RIMBP2, RIMKLA, RIMS1, RINL, RINT1, RIPK1, RIPK2, RIPK4, RIPOR1, RIPOR2, RITA1, RMC1, RMDN3, RMI1, RNASEH1, RNASEK, RNF121,
RNF122, RNF123, RNF135, RNF138, RNF151, RNF152, RNF157, RNF182, RNF20, RNF214, RNF222, RNF44, RNPEPL1, ROBO4, ROPN1L, ROR2, RP1L1, RPA2, RPAP1, RPAP3, RPL10L, RPL17-C18orf32, RPL22, RPL22L1, RPL26L1,
RPL27, RPL38, RPRD1A, RPRML, RPS11, RPS27A, RPS27L, RPS6KA1, RPS6KA2, RPS6KA5, RPS6KA6, RPTOR, RPUSD1, RPUSD3, RRH, RRM2B, RRN3, RRP12, RRP9, RRS1, RSPH14, RSRC1, RTCA, RTF2, RTRAF,
RUFY3, RUFY4, RUMY1, RUSC1, RWDD1, RWDD3, RXYLT1, S100A10, S100A14, S100A2, S100PBP, SACK1D, SAE1, SAG, SAMD14, SAMD5, SARNP, SART3, SASH3, SASS6, SATB1, SAXO2, SAXO6, SBF1, SBNO2,
SBSN, SBSPON, SCAF1, SCAMP5, SCARA5, SCART1, SCCPDH, SCIN, SCN2B, SCN3A, SCN4A, SCN5A, SCN7A, SCN8A, SCNM1, SCNN1D, SCO2, SCRN3, SCRT1, SCUBE1, SCUBE2, SCUBE3, SCYL3, SDAD1, SDC1,
SDCCAG8, SDF2L1, SDR39U1, SDR42E1, SDSL, SEC11C, SEC13, SEC14L5, SEC16B, SEC31B, SEC61G, SECISBP2, SEL1L3, SELENBP1, SELENOO, SELENOS, SELENOT, SELP, SEMA3D, SEMA3F, SEMA3G, SEMA4C, SEMA4F, SEMA4G, SEMA6A,
SEMA6C, SEMA7A, SENP2, SEPHS1, SEPTIN3, SERAC1, SERINC2, SERPINA3-2, SERPINA5, SERPINB8, SERTAD1, SETD1A, SETD1B, SETD9, SEZ6L, SF3B6, SFI1, SFMBT1, SFSWAP, SFT2D2, SFT2D3, SFTA2, SGMS2, SGO1, SGSM2,
SGSM3, SH2B1, SH2D3C, SH3BGR, SH3BP5L, SH3GL3, SHARPIN, SHE, SHISAL1, SHOX2, SHPRH, SHROOM3, SIDT1, SIGLEC5, SIK1, SIM1, SIPA1L2, SIRAL2, SIRT1, SIRT5, SIRT7, SKA1, SKA3, SKAP2, SKIDA1,
SKIL, SKOR2, SLA-DMB, SLC11A1, SLC12A7, SLC12A9, SLC13A4, SLC13A5, SLC15A1, SLC15A2, SLC16A10, SLC16A11, SLC16A13, SLC16A14, SLC18A2, SLC18B1, SLC19A2, SLC1A1, SLC20A2, SLC22A15, SLC22A23, SLC24A2, SLC24A3, SLC25A16, SLC25A20,
SLC25A21, SLC25A22, SLC25A25, SLC25A26, SLC25A32, SLC25A33, SLC25A37, SLC25A47, SLC26A1, SLC26A6, SLC27A3, SLC27A4, SLC29A4, SLC2A11, SLC2A13, SLC2A4, SLC2A5, SLC30A3, SLC30A8, SLC31A2, SLC32A1, SLC33A1, SLC35A1, SLC35E2, SLC35E4,
SLC35F1, SLC35F2, SLC35F3, SLC35F5, SLC35F6, SLC35H1, SLC36A1, SLC36A4, SLC37A1, SLC38A10, SLC39A14, SLC39A6, SLC39A8, SLC41A1, SLC43A2, SLC45A1, SLC45A2, SLC45A3, SLC45A4, SLC46A2, SLC49A3, SLC4A11, SLC4A1AP, SLC52A2, SLC52A3,
SLC5A2, SLC5A6, SLC5A8, SLC60A2, SLC66A1, SLC66A2, SLC68A1, SLC6A6, SLC75A1, SLC7A1, SLC7A2, SLC7A4, SLC8A3, SLC8B1, SLC9A2, SLCO2A1, SLCO2B1, SLCO5A1, SLFNL1, SLITRK5, SLITRK6, SLTM, SLU7, SLX4, SMAD3,
SMAD6, SMAD7, SMARCD3, SMARCE1, SMCP, SMG9, SMIM19, SMIM8, SMOC1, SMPD2, SMPD3, SMPDL3A, SMUG1, SMURF1, SMYD1, SMYD4, SNAP29, SNAP91, SNRNP48, SNRPC, SNRPD3, SNRPE, SNTA1, SNUPN, SNX11,
SNX16, SNX20, SNX25, SNX33, SOAT1, SOCS7, SOD3, SOHLH1, SORCS3, SORL1, SOST, SOWAHB, SOX11, SOX21, SOX9, SP110, SP6, SP7, SP9, SPACA4, SPAG16, SPAG8, SPART, SPATA13, SPATA20,
SPATA3, SPATA6, SPC25, SPCS1, SPDL1, SPEF1, SPEF2, SPG21, SPHK1, SPICE1, SPINK4, SPINT1, SPMI, SPP1, SPR, SPRED3, SPRTN, SPRY4, SPRYD3, SPRYD4, SPSB3, SPTLC3, SRCIN1, SRD5A1, SRL,
SRM, SRPK2, SRPK3, SRRD, SRXN1, SSBP3, ssc-miR-139-5p, ssc-miR-19b, ssc-miR-2366, ssc-miR-28-5p, ssc-miR-365-3p, ssc-miR-92a, SSU72, SSX2IP, ST14, ST3GAL5, ST6GALNAC4, ST6GALNAC6, ST8SIA1, ST8SIA2, STAB1, STAG3, STAMBP, STAMBPL1, STAP2,
STARD10, STARD13, STARD3, STC1, STEAP1, STEAP3, STEAP4, STIM2, STING1, STK10, STK17A, STK25, STK26, STK32A, STK32C, STK33, STK40, STOML2, STOX1, STRA6, STRA8, STRIP1, STRIP2, STS-2, STX12,
STX1B, STX4, STXBP5, SUGCT, SUGP2, SUGT1, SULF1, SULT4A1, SUMF1, SUMF2, SUMO3, SUSD3, SUSD4, SUV39H1, SV2A, SVEP1, SYBU, SYDE2, SYN2, SYNDIG1, SYNDIG1L, SYNGR3, SYNJ1, SYNM, SYNPO2L,
SYT1, SYT2, SYTL5, TAC3, TACC3, TACO1, TAF10, TAF11, TAF12, TAF13, TAF1A, TAF3, TAF5, TAF6L, TAF8, TAFA3, TAGLN3, TAMALIN, TAMM41, TANGO2, TAPT1, TARBP2, TARS1, TASOR2, TATDN1
